Recurrent respiratory tract infections
Homo sapiens, DisGeNET, all sources

UMLS: C0863094
Class: Disease or Syndrome

Score below 0.1, mostly text-mined (14):
MBL2, LRBA, FCN2, SH2D1A, PIK3CD, RPGR, TLR2, MKKS, OFD1, FCN3, IL21R, MKS1, DCLRE1C, COPD
